# cellular response to anisomycin (GO:0072740)

Organism: Mus musculus
Source: miEAA, GO Annotations indirect mature

microRNAs (19):
mmu-miR-125b-5p, mmu-miR-466o-3p, mmu-miR-301b-3p, mmu-miR-377-3p, mmu-miR-425-5p, mmu-miR-17-5p, mmu-miR-16-5p, mmu-miR-200c-3p, mmu-miR-451a, mmu-miR-138-5p, mmu-miR-758-3p, mmu-miR-1b-5p, mmu-miR-19b-3p, mmu-miR-466f-3p, mmu-miR-466m-3p, mmu-miR-200b-3p, mmu-miR-26a-5p, mmu-miR-122-5p, mmu-miR-709
